Intracellular trafficking and peroxisomes
Homo sapiens, Harmonizome dataset CM4AI U2OS Cell Map Protein Localization Assemblies

Set type: biological term
Association: protein-biological term associations from integrated AP-MS interactions and IF imaging
Measurement: association by data aggregation

Genes (28):
- ABCD3 (ATP binding cassette subfamily D member 3)
- ACBD5 (acyl-CoA binding domain containing 5)
- ACOX3 (acyl-CoA oxidase 3, pristanoyl)
- AMBRA1 (autophagy and beclin 1 regulator 1)
- CAB39L (calcium binding protein 39 like)
- ECI2 (enoyl-CoA delta isomerase 2)
- FBXW7 (F-box and WD repeat domain containing 7)
- GYG1 (glycogenin 1)
- HSD17B4 (hydroxysteroid 17-beta dehydrogenase 4)
- IGFBP5 (insulin like growth factor binding protein 5)
- KRIT1 (KRIT1 ankyrin repeat containing)
- NAP1L3 (nucleosome assembly protein 1 like 3)
- NIF3L1 (NGG1 interacting factor 3 like 1)
- PEX13 (peroxisomal biogenesis factor 13)
- PEX14 (peroxisomal biogenesis factor 14)
- PPP1R11 (protein phosphatase 1 regulatory inhibitor subunit 11)
- PTGR3 (prostaglandin reductase 3)
- RAB11FIP2 (RAB11 family interacting protein 2)
- RABGGTB (Rab geranylgeranyltransferase subunit beta)
- SEC23B (SEC23 homolog B, COPII component)
- SEC24A (SEC24 homolog A, COPII component)
- SEC24B (SEC24 homolog B, COPII component)
- SEC24C (SEC24 homolog C, COPII component)
- STMN2 (stathmin 2)
- TSLIG3A (tRNA splicing ligase complex subunit 3A)
- TUFT1 (tuftelin 1)
- UBR1 (ubiquitin protein ligase E3 component n-recognin 1)
- WDR48 (WD repeat domain 48)
